# Seckel syndrome 8

Organism: Danio rerio
Source: Alliance of Genome Resources disease annotations
Evidence codes: IEA electronic annotation

A Seckel syndrome that has material basis in homozygous mutation in the DNA2 gene on chromosome 10q21.

Associated genes (1):
- dna2 (DNA replication helicase/nuclease 2): implicated via orthology, IEA based on DNA2 (Hsa), DNA2 (Sce)

Identifier: DOID:0070009
Synonyms: SCKL8; Seckel syndrome type 8
Parent terms: is a Seckel syndrome
